Organism: Mus musculus
Source: Mouse Genome Informatics, Mammalian Phenotype annotations of single-gene genotypes

Genes whose perturbation gives this phenotype (1):
- Slc24a1 (solute carrier family 24 (sodium/potassium/calcium exchanger), member 1): Slc24a1<tm1Xen>/Slc24a1<tm1Xen> PMID:26246500

Phenotype: nyctalopia
decreased ability to see clearly in reduced illumination; often due to a deficiency of vitamin A or to a retinal disorder
Identifier: MP:0008144
Synonyms: night blindness; nocturnal amblyopia; nyctanopia
Parent terms: is a blindness
